Statin
Homo sapiens, Probes & Drugs

Targets (6):
- USP2 (ubiquitin specific peptidase 2): biochemical pActivity 5.0
- SMN1 (survival of motor neuron 1, telomeric): biochemical pActivity 4.85
- CYP3A4 (cytochrome P450 family 3 subfamily A member 4): biochemical pActivity 4.5
- KDM4E (lysine demethylase 4E): biochemical pActivity 4.4
- RORC (RAR related orphan receptor C): biochemical pActivity 4.95
- ALDH1A1 (aldehyde dehydrogenase 1 family member A1): biochemical pActivity 4.55
